CDC42EP5 (Homo sapiens): relations recorded in MSigDB transcription factor motif sets

CDC42EP5 has its expression controlled by MAZ; PAX4.